Organism: Homo sapiens
Source: Harmonizome dataset CTD Gene-Chemical Interactions
Set type: chemical
Association: gene-chemical associations by manual literature curation
Measurement: association by literature curation

Genes (29):
- AKT1 (AKT serine/threonine kinase 1)
- APP (amyloid beta precursor protein)
- AQP3 (aquaporin 3 (Gill blood group))
- CBL (Cbl proto-oncogene)
- CDKN1A (cyclin dependent kinase inhibitor 1A)
- CYP19A1 (cytochrome P450 family 19 subfamily A member 1)
- EGF (epidermal growth factor)
- EGFR (epidermal growth factor receptor)
- HRAS (HRas proto-oncogene, GTPase)
- ICAM1 (intercellular adhesion molecule 1)
- MAP2K1 (mitogen-activated protein kinase kinase 1)
- MAP2K2 (mitogen-activated protein kinase kinase 2)
- MAPK1 (mitogen-activated protein kinase 1)
- MAPK3 (mitogen-activated protein kinase 3)
- MRAS (muscle RAS oncogene homolog)
- NFKB1 (nuclear factor kappa B subunit 1)
- NFKBIA (NFKB inhibitor alpha)
- NTS (neurotensin)
- PARP1 (poly(ADP-ribose) polymerase 1)
- PRKCA (protein kinase C alpha)
- PTGS2 (prostaglandin-endoperoxide synthase 2)
- RAF1 (Raf-1 proto-oncogene, serine/threonine kinase)
- RARB (retinoic acid receptor beta)
- RB1 (RB transcriptional corepressor 1)
- RELA (RELA proto-oncogene, NF-kB subunit)
- SRC (SRC proto-oncogene, non-receptor tyrosine kinase)
- TGIF1 (TGFB induced factor homeobox 1)
- TNF (tumor necrosis factor)
- VCAM1 (vascular cell adhesion molecule 1)

Gene list: 4-((3-bromophenyl)amino)-6,7-dimethoxyquinazoline
Link: http://ctdbase.org/detail.go?type=chem&acc=C088860
